# ZFP14 (ZFP14 zinc finger protein)

Organism: Homo sapiens
Source: ChEA3, Enrichr query co-occurrence library
Content: the 300 genes that most often appear with the factor in gene lists submitted for enrichment analysis

Co-occurring genes (299):
EGR1, KLHL24, LRIG1, NCOA3, PDPK1, CHD6, CELSR1, PTP4A3, BHLHE40, HOOK2, FZD9, HECA, DLEC1, COLEC11, PIGU, PCDHB16, DDIT4, SMIM29, TXNIP, FADS1, CADPS2, CREBRF, SSBP2, DDR2, HHAT,
HOOK1, AURKB, CXCL10, PIK3R1, CACNA1A, TET1, CXCR4, ABCA1, PXDN, NPPC, GC, KLF12, TINAGL1, PLPPR3, FGFR1, DPYSL2, ZC3H6, YPEL2, PBX1, FOS, ID3, ZFP30, SERPINB8, SATB1, MLF2,
ZNF260, IRS2, NFIA, ZBTB20, SLC7A11, CTDSP2, EFNA2, LPAR1, TCP11L2, LCOR, VSIG2, KLF9, RORA, HMOX1, NBEA, CCNG2, SOX4, NREP, SENP7, PRKCSH, GNPDA1, TSC22D3, ATP8A1, ZFP90, TET2,
ARID5B, ID2, YPEL3, SESN3, BCL6, EPHX2, PLEKHB1, FBXO32, CDKN1A, SGK3, AKT3, SORL1, IFIT3, ITM2C, GNG7, BTG2, TRAF3, BAZ2B, MELTF, CHEK2, F2R, PPARA, BACH2, SESN1, ZNF91,
THBS1, ARRDC4, PLPP3, NFIB, ANGPTL4, MRTFA, DHRS3, RHOB, MYC, ZKSCAN1, TMOD2, POPDC1, SGK1, TIMP3, ARRDC3, KAT6B, FMO4, BMF, VPS13C, PGF, MEF2C, ENPP5, IFIT2, LIFR, TRIM2,
POLR1B, VCAN, CCN2, CBX7, NAV2, OSER1, CTSF, ZNF780B, AFF3, PDE5A, SALL2, EPHA4, LOXL2, ANK3, PLK2, PELI2, POLR2D, ZNF566, ZNF493, COL1A1, DUSP12, SRGAP1, GDPD1, JMY, GPR155,
IGFBP5, JAG1, SAMD9L, POLR1G, EGR2, DUSP6, C3, LGALSL, CPA4, PLAG1, PTPN13, NR1D2, ARL4C, MXD4, PSD3, TRIB2, MDM4, ID1, NDRG1, AHNAK, PCMTD1, PGM2L1, EFNA5, DNPEP, RSAD2,
TSHZ2, PKN1, PRDM1, MAP2K6, PCMTD2, SERPINF1, GDF15, OLFML2A, TENT5C, GBP4, UTRN, CITED2, CYP1B1, TCF7L2, DPP4, TTC28, ZNF594, ZNF43, ALDH6A1, RASSF2, ATF3, ZNF292, KLF4, NR2F2, ZFHX3,
ZFP36L1, SOAT2, RNF125, TP53INP1, PLCB4, JUN, PIK3R3, KIT, PPP1R9A, SOX5, ITPR2, TSC22D1, MATN2, FGD4, PDGFC, PHLDA1, PIK3IP1, ITGA6, BBS2, PPP1R3B, SELENOP, FKBP5, IKZF2, PGAP1, IGF1R,
NCOA7, ABCA5, ENC1, PROS1, GLUL, ZBTB16, PTCH1, ADAMTS1, PDCD4, MEIS2, NR3C2, DIXDC1, TRPS1, ROBO1, PRNP, RRAGD, TNFAIP3, ALCAM, LPP, JUNB, RALGPS2, FZD7, PDK4, MYLK, RFX3,
GADD45B, DUSP4, BCL11B, BMPR2, PDE4DIP, PAG1, CCN1, RECK, MEGF9, MLLT3, SEMA3C, FOSL2, DDX60, SLC16A7, WSB1, IFT70B, VCAM1, PDE4B, TGFBR3, LGALS3, ENPP2, ARHGAP42, HECW2, HNRNPU, SCAI,
CNTNAP2, SLC1A4, THRB, ATOSA, RIPOR2, CDKN2AIP, CYP21A2, SEMA3A, ABAT, ALDH1A1, PAQR8, RGS2, DMTF1, MN1, GLCCI1, PITRM1, AHR, SLC15A2, IER3, POLI, SLC40A1, CFH, RASGRP1, ZMAT1
